Transcription factor: ZNF527 (zinc finger protein 527)
Species: Homo sapiens
Database: ChEA3 tissue library, osteoblast
Content: genes co-expressed with the factor in samples of this tissue

Co-expressed genes (300):
ZNF471 ABO ZNF611 LILRB4 FAM47E INTU ACSM2A C4BPB HTN1 IGFL4 USP8 ZNF546 UBE2Q2P2 AKR1B15 GALR1 TCEANC NPAP1 ZBP1 CAPS2 ZNF431 FAM227A ZNF233 ZNF670-ZNF695 ITK POTEC
AC008072.1 ZNF382 ASB4 GADL1 TMC2 TMPRSS4 FGF13 ZNF345 ZNF766 UNC80 RDH16 ZDHHC15 RP11-526A4.1 RPAP2 MRPS17P1 PLEKHD1 RABGAP1L PLIN5 KIAA2012 CCDC125 FTO ALOX12P2 STK33 ANKRD36BP2 ZNF26
RGR ODF2L ZNF571 RP11-719K4.7 AL023806.1 LRRC74B CCDC30 OR7D2 YBX1P7 DNAJC19P6 TOGARAM2 EYS TAC4 PDE6A AL596220.1 CTCFL RP11-124L9.2 ATP9B TMEM236 RP1-76C18.1 ZNF37A PRDM7 FBXO15 DCDC1 FCRL5
ZNF200 FAM228B MYORG RP11-455G16.1 IQCF3 ACOXL ETFBKMT MYH7B ZNF567 ZNF713 ZNF568 ZNF483 HTRA4 FAM186A SULT1C5P RP11-188P8.3 NDUFB9P1 FRK ATXN3 CYP4A11 NMNAT1 AMD1P4 GRM6 RP5-1063M23.3 RP11-346C16.6
CLN5 DIPK2B GTF2IRD2 CFAP69 ANXA13 CCDC122 ATP10B TBC1D32 PCDHA4 MYLK3 CSMD3 APOL4 NOPCHAP1 RP11-1023L17.2 AGO3 REL ERVW-1 ADGRD2 ALG11 KCNB1 NOX5 PDE12 NCMAP ADH4 ZNF445
LINC02898 ZNF385C ADGRE2 RP11-452D2.2 IGSF6 INSL6 EFCAB3 NEK5 STK31 CTD-2554C21.2 KCNV1 AC109344.1 IGKV1-33 RP11-116O11.2 F2RL3 HELB RP1-85D24.3 ADGRF1 ZNF429 GTF2IP7 PIK3C2G ALDH8A1 EFCAB12 FAM9C LRRC57
RBFOX3 HMGN1P12 TRPM3 FYB2 SMAD2 LPAL2 BLOC1S6 ZNF891 TNR ZNF383 KLRD1 GRHL2 CCL16 ZNF268 RP11-536C10.3 OLA1P3 CFAP107 RP11-749H20.3 GOLGA2P5 ESCO1 RP3-492P14.2 LSM3P2 MIPOL1 HLA-DQA1 SACK1F
NLRC3 PATE4 SHISAL2A MGAT4C RP11-307A17.2 FER1L5 RP1-130L23.1 OPRD1 E2F3P2 ZNF765 ZNF19 ADGRG2 ZNF347 TMEM213 ABCB5 KCNE1 KRT18P1 PCBD2 SLFN12L HBM SGK3 HCAR1 RP11-823P9.3 MRLN RP11-221H10.1
SLC6A2 RORC ZFP82 STRC RPH3A KCNT1 CFAP221 ZNF562 ZNF554 CYP46A1 HYDIN SPN CHP2 RP4-682E18.1 WDPCP SLC28A2 CD6 RP11-74M13.4 TMEM212 EFCAB6 RP11-153I24.5 CCT6B ARHGAP8 MUC5B PTPN7
RP11-398A8.1 CYP3A5 CATSPERG CTD-2110K23.1 NEDD4 FAM135B COX5BP3 B4GALNT2 GUSBP2 SERPINA10 MTCO1P4 RP11-399F4.1 RP4-717M23.2 RP11-169L17.3 FAM241A SEC14L6 SCN3B PROM1 ZNF606 SLC44A3-AS1 ASPA HTN3 TMEM182 ZNF660 NOS1
SULT1B1 UTS2B RP11-386I23.1 MYCBPAP FSIP2 ZNF844 KIR3DX1 NWD1 KPNA5 LY9 SPINK9 ARHGAP15 SYT17 FAM9B AGBL1 CFTR ZIK1P1 KIAA1328 TRAPPC3L RHEX SIDT1 SLC15A2 ZNF583 ZKSCAN3 FTLP6
MORC4 MACROD2 PPP5D1P OPHN1 HNRNPA1P54 IYD CFAP97D1 ZNF430 CCDC162P RP5-1000K24.2 SFT2D2 PTCHD1 MTRFR DNAH2 SLC14A2 TPH2 ZNF7 NUGGC FAM153B RP11-14J16.1 HMGB3P18 IGHVII-20-3 SCNN1G MTARC1 NCKAP1L
